NKX6-2 (NK6 homeobox 2)
Homo sapiens, ChEA3 tissue library, hematopoietic

Content: genes co-expressed with the factor in samples of this tissue

Co-expressed genes (300):
RP11-12A20.12, RP11-12A20.11, RPS3AP17, BCRP6, RANP3, RP11-467M13.3, AC124312.1, TSEN15P1, BCRP5, AL022345.7, OR7E23P, NDUFB5, OR52B2, RP11-834C11.7, RP11-157L3.9, AOX2P, COX6B1P2, TMEM81, YBX3P1, ADH6, SERTM2, ST13P20, TAS2R9, NUP58, GH1,
ATF6, TMPRSS11CP, CHRDL2, KRTAP3-1, SOCS2P1, OR7E35P, RP4-814D15.2, CBX3P5, INPP5A, ZNF212, RP11-819M15.2, PNMA6A, PRKXP1, RP11-417L14.1, CNGA3, CFAP126, LATS2, ATP6V1G1P3, RP11-414H17.2, RP11-157L3.6, RP11-297B17.2, USP6NL, BUD31P2, BARHL2, FAM120A,
RNF150, TIMM9, RPL30P5, BCAP31P1, RPL13AP6, AP3S1, ST13P6, LCLAT1, ZNF230, LGI2, SLC35A5, RPL21P32, RBMS2, FBH1, CYB5A, XKRYP7, CACNA1G, PTDSS1, PRKAA2, VPREB3, MRPL4, SELENOH, IL18, LCMT2, RP11-56H7.2,
TBC1D3B, SMIM20, ZNF155, CCDC74BP1, CASD1, RPL21P6, RPSAP52, RP5-875H3.2, UBE2V1P10, RP11-364P2.2, DSEL, AK4P3, CHRNA3, CRYM, LRRC37BP1, ZNF3, LRGUK, INO80C, GOLGA6L2, FAM197Y7, VCX3B, NICOL1, CCDC42, RMDN3, LDLRAD2,
PEBP1P2, BRD1, RP11-91K8.2, ALDH1L1, PLCD3, NEK3, FXYD2, FRG1CP, ACAN, DLX2, RP11-18O11.2, TAF11, OR6C71P, LTAP1, TSSK2, SAMD10, GAB3, TMEM135, AC009500.2, RP11-390F4.2, GRIP2, RP11-15J10.1, CCNG2, AC006994.1, AF186192.5,
DPY19L3, KTI12, PRKCB, WNT2B, TUBBP5, EEF1A1P20, KHDRBS3, PPP2CA, RP11-569G9.7, C1QTNF2, ATF4P4, NLRC3, RP11-696L21.2, COX19, ZNF426, OBI1, TGFB1I1, UHRF2, RP11-5P22.1, RP11-12M9.3, BLOC1S2, RP11-444E17.6, FGF14, SAP18P3, ADIRF,
MMACHC, TREH, CRIPT, CREG2, CTB-147C22.3, LRRC69, CDC26, PABPC1L2B, RBM11, CTD-2207O23.10, RP11-19J3.5, RPL4P6, RP1-232L24.4, CPNE3, DDX60L, RP11-582E3.5, NT5DC1, NEUROD1, GSTM5, KICS2, RP1-272E8.1, SHROOM2P1, RNASEK-C17orf49, GHR, COX7A1,
QDPR, PGAP1, ENTR1, SYT15, ALG1L7P, SH2D7, ATAD3C, ST13P19, ST13P3, CASKIN1, AC002543.2, AC005300.5, JOSD2, CRYAB, PIK3C2B, HSPB2-C11orf52, KCNA6, ZNF853, RTL6, PCSK7, GMFG, ATP5F1AP2, CNNM2, SLC1A6, KLK7,
CHRM3, IGFBP7, AC073610.5, RPL36AP41, BMS1P8, CTC-260F20.3, AC083873.4, TP53TG3D, SCPEP1, RPA2P2, REX1BD, RPS27AP1, RP11-814E24.1, HNRNPA1P42, MDH1, RPL30P7, ZNF711, DUSP11, RPL7P36, RPL3P4, TLE6, GRIN3B, BMS1P17, C2orf15, CLIC6,
GALNT14, MTND2P8, YWHAEP4, RPS3AP41, CYCSP49, RPS6KA6, DDTL, KB-1396H2.2, SLCO3A1, ATP13A2, CTD-2528L19.4, BRDTP1, CEP250, SNRPFP1, TPTE2P1, RNF114, RP11-63K6.4, AMER2, RP11-302F12.2, AC007064.22, RPL17-C18orf32, RBMXL1, RP11-333A23.2, PRSS23, ZNF883,
DPY19L2P2, KRT15, MYL9, TMA16, RP11-16E18.1, MTCO1P48, LIMS2, KCTD11, GABRR3, PTK7, C7orf57, AC133551.1, HNRNPA1P38, AIF1L, TP53TG3F, SNX22, AIFM2, DCN, CLLU1, RP11-756G12.1, RP11-2J18.1, SPRTN, RP11-201O14.2, SHLD2, RP11-712B9.6,
RP11-468E2.2, HNRNPA1P6, ZNF440, MAS1, RPL36A-HNRNPH2, MLLT1, RP13-650G11.1, RP11-700P18.1, BLZF1, DUOX1, KCNJ2, FBXO28, NNMT, AC007228.8, RPL23AP31, MTND1P8, EEF1A1P36, AC069542.1, NPAP1P2, CCNI2, DLEU1, RP11-350D23.4, FRMPD2, AC073052.1, RP11-673E1.3
